noncompaction
Homo sapiens, Harmonizome dataset GeneRIF Biological Term Annotations

Set type: biological term
Association: gene-biological term associations from literature-supported statements describing functions of genes
Measurement: association by literature curation

Genes (13):
GATA4 PRDM16 TAFAZZIN MYH7 MT-ND1 SCN5A TNNT2 MYBPC3 MIB1 DSP HCN4 ACTC1 TPM1
